Disease: Loeys-Dietz syndrome 1
Species: Drosophila melanogaster
Database: Alliance of Genome Resources disease annotations
Description: A Loeys-Dietz syndrome that has material basis in heterozygous mutation in the TGFBR1 gene on chromosome 9q22.
Identifier: DOID:0070235
Synonyms: AAT5; familial thoracic aortic aneurysm 5; familial throacic aortic aneurysm 5; Furlong syndrome; LDS1; Loeys-Dietz syndrome, type 2A
Parent terms: is a Loeys-Dietz syndrome; is a thoracic aortic aneurysm
Evidence codes: IEA electronic annotation

Associated genes (1):
- babo (baboon): implicated via orthology, IEA based on TGFBR1 (Hsa)
